Phenotype: muscle degeneration
Species: Rattus norvegicus
Database: Rat Genome Database, Mammalian Phenotype annotations
Description: pathological deterioration of muscle tissue, often accompanied by loss of function
Identifier: MP:0000749
Parent terms: is a abnormal muscle morphology
Child terms with annotated genes: skeletal muscle degeneration (1)

Genes whose perturbation gives this phenotype (1):
- Dmd (dystrophin): PMID:25005781
